PD229297
Homo sapiens, Probes & Drugs

Targets (5):
- NPC1 (NPC intracellular cholesterol transporter 1): biochemical pActivity 5.7
- GFER (growth factor, augmenter of liver regeneration): biochemical pActivity 7.11
- RAB9A (RAB9A, member RAS oncogene family): biochemical pActivity 5.6
- MAPT (microtubule associated protein tau): biochemical pActivity 4.9
- KMT2A (lysine methyltransferase 2A): biochemical pActivity 6.0
